Organism: Drosophila melanogaster
Source: FlyBase phenotype annotations (phenotypic class, or the anatomical structure affected)

Genes whose perturbation gives this phenotype (2):
- ham (hamlet): ham<1> (somatic clone) PMID:22197833
- Sema1a (Semaphorin 1a): Sema1a<k13702> (cell non-autonomous, somatic clone) PMID:17224402

Phenotype: adult olfactory receptor neuron Or67b
Adult olfactory receptor neuron (ORN) that expresses Or67b (Benton et al., 2025). Its dendrite transduces signals from antennal basiconic sensillum ab9 and it responds to alcohols (Benton et al., 2025). Its axon innervates antennal lobe glomerulus VA3, bilaterally, fasciculating with the antennal lobe commissure (Kaur et al., 2019). It develops from an Nab precursor (Benton et al., 2025). There are around 15 of these cells on each side (Benton et al., 2025).
Identifier: FBbt:00067023
Synonyms: adult odorant receptor neuron Or67b; adult ORN (Or67b); adult ORN ab9B; adult ORN ab9Y; adult ORN Or67b; ORN_VA3
Parent terms: is a antennal olfactory receptor neuron of basiconic sensillum; is a bilateral antennal lobe receptor neuron
